GO term: box H/ACA sno(s)RNA metabolic process
Species: Rattus norvegicus
Database: Gene Ontology annotations
Description: The chemical reactions and pathways involving box H/ACA type small nucleolar RNA.
Identifier: GO:0033979
Parent terms: is a sno(s)RNA metabolic process
Child terms with annotated genes: box H/ACA sno(s)RNA processing (2)
Aspect: biological process
Evidence codes: IGI genetic interaction; ISO sequence orthology

Genes annotated directly (2):
- Dkc1 (dyskerin pseudouridine synthase 1): acts upstream of or within, ISO
- Nolc1 (nucleolar and coiled-body phosphoprotein 1): involved in, IGI with SGD:S000001800 PMID:12700234

Further genes annotated to more specific terms (1):
- Parn (poly(A)-specific ribonuclease)
